Organism: Homo sapiens
Source: DGIdb

Targets (65):
- ABCG2 (ATP binding cassette subfamily G member 2 (JR blood group)): PharmGKB
- ADRA1A (adrenoceptor alpha 1A): inhibitor; GuideToPharmacology
- ADRA1B (adrenoceptor alpha 1B): inhibitor; GuideToPharmacology
- ADRA1D (adrenoceptor alpha 1D): inhibitor; GuideToPharmacology
- ADRA2A (adrenoceptor alpha 2A): inhibitor; GuideToPharmacology
- ADRB2 (adrenoceptor beta 2): PharmGKB
- AGAP1 (ArfGAP with GTPase domain, ankyrin repeat and PH domain 1): PharmGKB
- CCL2 (C-C motif chemokine ligand 2): PharmGKB
- CYP1A1 (cytochrome P450 family 1 subfamily A member 1): NCI
- CYP1B1 (cytochrome P450 family 1 subfamily B member 1): PharmGKB
- CYP2D6 (cytochrome P450 family 2 subfamily D member 6 (gene/pseudogene)): DTC, FDA
- CYP2E1 (cytochrome P450 family 2 subfamily E member 1): PharmGKB
- CYP3A4 (cytochrome P450 family 3 subfamily A member 4): NCI
- CYP3A43 (cytochrome P450 family 3 subfamily A member 43): PharmGKB
- DRD2 (dopamine receptor D2): inhibitor; ChEMBL, DTC, GuideToPharmacology, TEND, TTD, TdgClinicalTrial
- DRD3 (dopamine receptor D3): inhibitor; GuideToPharmacology
- EIF2AK4 (eukaryotic translation initiation factor 2 alpha kinase 4): PharmGKB
- EPM2A (EPM2A glucan phosphatase, laforin): PharmGKB
- FASN (fatty acid synthase): NCI
- GHRL (ghrelin and obestatin prepropeptide): NCI
- GRID2 (glutamate ionotropic receptor delta type subunit 2): PharmGKB
- GRIN2B (glutamate ionotropic receptor NMDA type subunit 2B): PharmGKB
- GRM3 (glutamate metabotropic receptor 3): PharmGKB
- GRM7 (glutamate metabotropic receptor 7): PharmGKB
- HRH1 (histamine receptor H1): inhibitor; GuideToPharmacology
- HTR1A (5-hydroxytryptamine receptor 1A): inhibitor; GuideToPharmacology
- HTR1B (5-hydroxytryptamine receptor 1B): inhibitor; GuideToPharmacology
- HTR1D (5-hydroxytryptamine receptor 1D): inhibitor; GuideToPharmacology
- HTR1E (5-hydroxytryptamine receptor 1E): inhibitor; GuideToPharmacology
- HTR1F (5-hydroxytryptamine receptor 1F): inhibitor; GuideToPharmacology
- HTR2A (5-hydroxytryptamine receptor 2A): inhibitor; ChEMBL, GuideToPharmacology, TEND, TdgClinicalTrial
- HTR2C (5-hydroxytryptamine receptor 2C): inhibitor; ChEMBL, GuideToPharmacology
- HTR6 (5-hydroxytryptamine receptor 6): inhibitor; GuideToPharmacology
- HTR7 (5-hydroxytryptamine receptor 7): inhibitor; GuideToPharmacology
- HTT (huntingtin): PharmGKB
- KCNH2 (potassium voltage-gated channel subfamily H member 2): DTC
- LEP (leptin): NCI
- LRP1B (LDL receptor related protein 1B): PharmGKB
- MIR1264 (microRNA 1264): PharmGKB
- MIR1912 (microRNA 1912): PharmGKB
- MSANTD1 (Myb/SANT DNA binding domain containing 1): PharmGKB
- NFIB (nuclear factor I B): PharmGKB
- NPAS3 (neuronal PAS domain protein 3): PharmGKB
- NTF3 (neurotrophin 3): NCI
- NTS (neurotensin): NCI
- PPA2 (inorganic pyrophosphatase 2): PharmGKB
- PSMD14 (proteasome 26S subunit, non-ATPase 14): PharmGKB
- RABEP1 (rabaptin, RAB GTPase binding effector protein 1): PharmGKB
- RGS4 (regulator of G protein signaling 4): PharmGKB
- SH2B1 (SH2B adaptor protein 1): PharmGKB
- SLC1A1 (solute carrier family 1 member 1): PharmGKB
- TJP1 (tight junction protein 1): PharmGKB
- TMEFF2 (transmembrane protein with EGF like and two follistatin like domains 2): PharmGKB
- TNF (tumor necrosis factor): NCI
- TNFRSF11A (TNF receptor superfamily member 11a): PharmGKB
- TNIK (TRAF2 and NCK interacting kinase): PharmGKB
- TYMS (thymidylate synthetase): PharmGKB
- UGT1A1 (UDP glucuronosyltransferase family 1 member A1): PharmGKB
- UGT1A10 (UDP glucuronosyltransferase family 1 member A10): PharmGKB
- UGT1A3 (UDP glucuronosyltransferase family 1 member A3): PharmGKB
- UGT1A5 (UDP glucuronosyltransferase family 1 member A5): PharmGKB
- UGT1A6 (UDP glucuronosyltransferase family 1 member A6): PharmGKB
- UGT1A7 (UDP glucuronosyltransferase family 1 member A7): PharmGKB
- UGT1A8 (UDP glucuronosyltransferase family 1 member A8): PharmGKB
- UGT1A9 (UDP glucuronosyltransferase family 1 member A9): PharmGKB

Compound: RISPERIDONE
